# forebrain development

Organism: Homo sapiens
Source: miEAA, miRPathDB GO Biological process mature

microRNAs (40):
hsa-miR-152-3p hsa-miR-320c hsa-miR-125a-5p hsa-miR-9-5p hsa-miR-200a-3p hsa-miR-31-5p hsa-miR-206 hsa-miR-6836-5p hsa-miR-190a-3p hsa-miR-203a-3p hsa-miR-218-5p hsa-miR-221-3p hsa-miR-155-5p hsa-miR-144-3p hsa-miR-429 hsa-miR-133a-5p hsa-miR-301b-3p hsa-miR-6814-3p hsa-miR-199a-5p hsa-miR-130a-3p hsa-miR-146a-5p hsa-miR-663a hsa-miR-34a-5p hsa-miR-576-5p hsa-miR-22-3p
hsa-miR-205-5p hsa-miR-27a-3p hsa-miR-200b-3p hsa-miR-31-3p hsa-miR-145-5p hsa-miR-200c-3p hsa-miR-6132 hsa-miR-6872-5p hsa-miR-130b-3p hsa-miR-138-5p hsa-miR-1-3p hsa-miR-1471 hsa-miR-133b hsa-miR-9-3p hsa-miR-126-3p
